Organism: Homo sapiens
Source: Human Protein Atlas

Genes (105):
- ABCC9 (ATP binding cassette subfamily C member 9): (potential, p 7.23e-4)
- AGAP3 (ArfGAP with GTPase domain, ankyrin repeat and PH domain 3): (potential, p 4.82e-4)
- AGAP9 (ArfGAP with GTPase domain, ankyrin repeat and PH domain 9): (potential, p 9.65e-5)
- AIMP2 (aminoacyl tRNA synthetase complex interacting multifunctional protein 2): (potential, p 7.14e-4)
- ALDH1A3 (aldehyde dehydrogenase 1 family member A3): (potential, p 3.91e-4)
- AMDHD1 (amidohydrolase domain containing 1): (potential, p 2.30e-4)
- ANKRD36 (ankyrin repeat domain 36): (potential, p 4.09e-5)
- ARHGAP4 (Rho GTPase activating protein 4): (potential, p 1.34e-4)
- ASPHD1 (aspartate beta-hydroxylase domain containing 1): (potential, p 1.75e-4)
- ATP10A (ATPase phospholipid transporting 10A (putative)): (potential, p 4.75e-4)
- BGN (biglycan): (potential, p 8.95e-4)
- C1QTNF5 (C1q and TNF related 5): (potential, p 7.56e-4)
- CACNB1 (calcium voltage-gated channel auxiliary subunit beta 1): (potential, p 7.01e-4)
- CBS (cystathionine beta-synthase): (potential, p 9.77e-4)
- CDK10 (cyclin dependent kinase 10): (potential, p 9.92e-4)
- CNTRL (centriolin): (potential, p 1.59e-4)
- COA5 (cytochrome c oxidase assembly factor 5): (potential, p 1.53e-4)
- CRYAB (crystallin alpha B): (potential, p 6.57e-4)
- CTF1 (cardiotrophin 1): (potential, p 3.93e-4)
- CXCR5 (C-X-C motif chemokine receptor 5): (potential, p 2.17e-4)
- CYB5R2 (cytochrome b5 reductase 2): (potential, p 9.53e-5)
- DPP7 (dipeptidyl peptidase 7): (validated, p 1.88e-4)
- EEF1A2 (eukaryotic translation elongation factor 1 alpha 2): (potential, p 9.06e-4)
- FES (FES proto-oncogene, tyrosine kinase): (potential, p 9.69e-4)
- FOXS1 (forkhead box S1): (potential, p 5.51e-4)
- GOLGA7B (golgin A7 family member B): (validated, p 8.36e-4)
- GPR173 (G protein-coupled receptor 173): (potential, p 1.70e-4)
- GPRASP1 (G protein-coupled receptor associated sorting protein 1): (potential, p 4.97e-4)
- GRP (gastrin releasing peptide): (potential, p 7.99e-4)
- GULP1 (GULP PTB domain containing engulfment adaptor 1): (potential, p 2.95e-4)
- H2AC8 (H2A clustered histone 8): (potential, p 9.94e-4)
- H2BC21 (H2B clustered histone 21): (potential, p 3.82e-4)
- HAMP (hepcidin antimicrobial peptide): (potential, p 5.60e-4)
- HEYL (hes related family bHLH transcription factor with YRPW motif like): (potential, p 3.18e-5)
- INAFM1 (InaF motif containing 1): (potential, p 1.58e-4)
- INTU (inturned planar cell polarity protein): (potential, p 9.02e-4)
- ISM1 (isthmin 1): (potential, p 4.94e-4)
- KCNJ14 (potassium inwardly rectifying channel subfamily J member 14): (potential, p 1.04e-4)
- KCNMB3 (potassium calcium-activated channel subfamily M regulatory beta subunit 3): (potential, p 1.50e-4)
- LAMP5 (lysosome associated membrane protein 5): (potential, p 8.57e-4)
- LENG8 (leukocyte receptor cluster member 8): (potential, p 8.57e-4)
- LZTS1 (leucine zipper tumor suppressor 1): (potential, p 2.57e-4)
- MARVELD1 (MARVEL domain containing 1): (potential, p 8.00e-5)
- MATCAP1 (microtubule associated tyrosine carboxypeptidase 1): (potential, p 4.28e-4)
- MEGF6 (multiple EGF like domains 6): (potential, p 4.15e-4)
- MRPS17 (mitochondrial ribosomal protein S17): (potential, p 3.92e-4)
- MS4A4E (membrane spanning 4-domains A4E): (potential, p 2.03e-5)
- MT-ND2 (mitochondrially encoded NADH dehydrogenase 2): (potential, p 4.47e-4)
- NCAPD3 (non-SMC condensin II complex subunit D3): (potential, p 4.80e-4)
- NEK8 (NIMA related kinase 8): (potential, p 5.56e-4)
- NEMP2 (nuclear envelope integral membrane protein 2): (potential, p 1.55e-5)
- NPDC1 (neural proliferation, differentiation and control 1): (potential, p 4.38e-4)
- NSMF (NMDA receptor synaptonuclear signaling and neuronal migration factor): (potential, p 2.19e-4)
- NSUN6 (NOP2/Sun RNA methyltransferase 6): (potential, p 5.13e-4)
- NTM (neurotrimin): (potential, p 4.81e-4)
- NUDT1 (nudix hydrolase 1): (potential, p 8.07e-5)
- NUMBL (NUMB like endocytic adaptor protein): (potential, p 7.20e-4)
- OGA (O-GlcNAcase): (potential, p 6.58e-5)
- OLFM2 (olfactomedin 2): (potential, p 2.29e-5)
- PAQR6 (progestin and adipoQ receptor family member 6): (potential, p 4.97e-4)
- PARP6 (poly(ADP-ribose) polymerase family member 6): (potential, p 7.07e-4)
- PCBP3 (poly(rC) binding protein 3): (potential, p 3.44e-4)
- PJVK (pejvakin): (potential, p 4.80e-4)
- POU2AF3 (POU class 2 homeobox associating factor 3): (potential, p 3.58e-4)
- PPP1R3E (protein phosphatase 1 regulatory subunit 3E): (potential, p 1.54e-6)
- PRELP (proline and arginine rich end leucine rich repeat protein): (potential, p 7.09e-4)
- RAB3IL1 (RAB3A interacting protein like 1): (potential, p 4.46e-4)
- REV3L (REV3 like, DNA directed polymerase zeta catalytic subunit): (potential, p 3.11e-4)
- RFTN2 (raftlin family member 2): (potential, p 3.37e-4)
- RNASE10 (ribonuclease A family member 10 (inactive)): (potential, p 2.26e-6)
- RNF32 (ring finger protein 32): (potential, p 9.44e-4)
- RUNX3 (RUNX family transcription factor 3): (potential, p 8.07e-4)
- S100A1 (S100 calcium binding protein A1): (potential, p 7.83e-4)
- SAP25 (Sin3A associated protein 25): (potential, p 7.79e-5)
- SCT (secretin): (potential, p 3.03e-4)
- SFRP2 (secreted frizzled related protein 2): (potential, p 7.96e-4)
- SHANK3 (SH3 and multiple ankyrin repeat domains 3): (potential, p 2.52e-4)
- SIRT3 (sirtuin 3): (potential, p 9.26e-4)
- SLC39A13 (solute carrier family 39 member 13): (potential, p 4.92e-4)
- SLF2 (SMC5/6 complex localization factor 2): (potential, p 3.52e-4)
- TBX6 (T-box transcription factor 6): (potential, p 5.35e-4)
- TCAP (titin-cap): (potential, p 2.38e-5)
- TIGD1 (tigger transposable element derived 1): (potential, p 2.54e-5)
- TLX1 (T cell leukemia homeobox 1): (potential, p 2.67e-4)
- TM4SF19 (transmembrane 4 L six family member 19): (potential, p 9.31e-4)
- TMEM198 (transmembrane protein 198): (potential, p 6.16e-4)
- TMEM91 (transmembrane protein 91): (potential, p 8.21e-4)
- TNK2 (tyrosine kinase non receptor 2): (potential, p 5.66e-4)
- TNNT1 (troponin T1, slow skeletal type): (potential, p 5.18e-4)
- TPM2 (tropomyosin 2): (potential, p 3.92e-4)
- TTYH2 (tweety family member 2): (potential, p 6.57e-5)
- TUBA8 (tubulin alpha 8): (potential, p 6.19e-4)
- USP20 (ubiquitin specific peptidase 20): (potential, p 3.74e-4)
- UTS2 (urotensin 2): (potential, p 5.96e-4)
- VPS50 (VPS50 subunit of EARP/GARPII complex): (potential, p 6.08e-4)
- ZBED8 (zinc finger BED-type containing 8): (potential, p 8.08e-4)
- ZC3H6 (zinc finger CCCH-type containing 6): (potential, p 6.34e-4)
- ZNF208 (zinc finger protein 208): (potential, p 4.18e-4)
- ZNF212 (zinc finger protein 212): (potential, p 8.20e-4)
- ZNF248 (zinc finger protein 248): (potential, p 8.19e-5)
- ZNF33A (zinc finger protein 33A): (potential, p 9.77e-5)
- ZNF425 (zinc finger protein 425): (validated, p 9.21e-4)
- ZNF428 (zinc finger protein 428): (potential, p 8.33e-4)
- ZNF514 (zinc finger protein 514): (potential, p 1.22e-5)
- ZNF66 (zinc finger protein 66): (potential, p 1.07e-4)

Gene class: Unfavorable prognostic genes in Colon Adenocarcinoma (TCGA)
